Organism: Mus musculus
Source: MSigDB 2026.2.Mm, Mammalian Phenotype Ontology

Members (65):
- Abcg5 (ATP binding cassette subfamily G member 5)
- Agpat3 (1-acylglycerol-3-phosphate O-acyltransferase 3)
- Amfr (autocrine motility factor receptor)
- Arv1 (ARV1 homolog, fatty acid homeostasis modulator)
- Asah1 (N-acylsphingosine amidohydrolase 1)
- Barx1 (BarH-like homeobox 1)
- Bbc3 (BCL2 binding component 3)
- Bbs4 (Bardet-Biedl syndrome 4)
- Bcr (BCR activator of RhoGEF and GTPase)
- Cdipt (CDP-diacylglycerol--inositol 3-phosphatidyltransferase)
- Cirbil (cardiac injury related BCLAF1-inhibiting lncRNA)
- Cog2 (component of oligomeric golgi complex 2)
- Cpb2 (carboxypeptidase B2)
- Cth (cystathionine gamma lyase)
- Cul9 (cullin 9)
- Dhtkd1 (dehydrogenase E1 and transketolase domain containing 1)
- Eif4e3 (eukaryotic translation initiation factor 4E member 3)
- Elk4 (ETS transcription factor ELK4)
- Epc1 (enhancer of polycomb homolog 1)
- Epc2 (enhancer of polycomb homolog 2)
- Exph5 (exophilin 5)
- Fam234b (family with sequence similarity 234, member B)
- Fto (FTO alpha-ketoglutarate dependent dioxygenase)
- Gprc5c (G protein-coupled receptor, family C, group 5, member C)
- Hoxc13 (homeobox C13)
- Hyal2 (hyaluronoglucosaminidase 2)
- Ift20 (intraflagellar transport 20)
- Immt (inner membrane protein, mitochondrial)
- Kif12 (kinesin family member 12)
- Ldha (lactate dehydrogenase A)
- Lrig3 (leucine-rich repeats and immunoglobulin-like domains 3)
- Lyz2 (lysozyme 2)
- Miga2 (mitoguardin 2)
- Ndufs3 (NADH:ubiquinone oxidoreductase core subunit S3)
- Nf1 (neurofibromin 1)
- Nfe2l2 (nuclear factor, erythroid derived 2, like 2)
- Nlrc4 (NLR family, CARD domain containing 4)
- Nlrp1b (NLR family, pyrin domain containing 1B)
- Nlrp3 (NLR family, pyrin domain containing 3)
- Pcmt1 (protein-L-isoaspartate (D-aspartate) O-methyltransferase 1)
- Pfkm (phosphofructokinase, muscle)
- Phf7 (PHD finger protein 7)
- Pilra (paired immunoglobin-like type 2 receptor alpha)
- Prdx1 (peroxiredoxin 1)
- Prf1 (perforin 1 (pore forming protein))
- Prss12 (serine protease 12 neurotrypsin (motopsin))
- Ptgs2 (prostaglandin-endoperoxide synthase 2)
- Rab27a (RAB27A, member RAS oncogene family)
- Rnf168 (ring finger protein 168)
- Slc1a1 (solute carrier family 1 (neuronal/epithelial high affinity glutamate transporter, system Xag), member 1)
- Slc1a3 (solute carrier family 1 (glial high affinity glutamate transporter), member 3)
- Slc35f1 (solute carrier family 35, member F1)
- Slc5a10 (solute carrier family 5 (sodium/glucose cotransporter), member 10)
- Sox8 (SRY (sex determining region Y)-box 8)
- Sptbn1 (spectrin beta, non-erythrocytic 1)
- Stx11 (syntaxin 11)
- Tomm6 (translocase of outer mitochondrial membrane 6)
- Trex1 (three prime repair exonuclease 1)
- Tyk2 (tyrosine kinase 2)
- Tysnd1 (trypsin domain containing 1)
- Uaca (uveal autoantigen with coiled-coil domains and ankyrin repeats)
- Ube3c (ubiquitin protein ligase E3C)
- Unc93b1 (unc-93 homolog B1, TLR signaling regulator)
- Wdr45 (WD repeat domain 45)
- Zscan10 (zinc finger and SCAN domain containing 10)

Set: MP_ABNORMAL_LACTATE_DEHYDROGENASE_LEVEL
abnormal level of the tetrameric enzyme that, along with the coenzyme NAD+, catalyzes the interconversion of lactate and pyruvate
Exact source: MP:0002943
